terminal paraventricular area of THyA
Mus musculus (genes given as human orthologs), Harmonizome dataset Allen Brain Atlas Adult Mouse Brain Tissue Gene Expression Profiles

Set type: tissue
Association: gene-tissue associations by differential expression of gene across tissues
Measurement: gene expression by in situ hybridization

High expression (383):
ITGB6, SPATA9, LY86, CCT6B, KRT8, LTF, AGA, GPATCH2, SLC67A1, IFNE, SPINK5, AVP, RFTN1, NFKBID, ERN1, ARMCX3, DDX19B, CHD1, SLMAP, SDCBP2, IFRD2, PRMT1, CENPM, BLOC1S3, N4BP2L1,
CCDC178, HORMAD2, COQ4, SH3YL1, TMEM190, ODAD4, SDSL, CAMP, MCM4, DPAGT1, PRPSAP1, ZNF8, PSMB8, AMACR, HAL, GNL3L, ATP7B, LAD1, SCTR, DCXR, ARHGAP27, HAUS4, G6PC1, OXT, PLPP2,
PKD1L1, ARL5B, CLN3, IFI44L, ZSCAN10, DOP1A, EFCAB5, CIRBP, TBL3, SCARA5, KANSL1, RPA3, PRRC2B, OTP, TRH, SLC22A24, CWC15, PHC3, UMOD, ALPI, LRRC18, ADAM28, ULK3, HESX1, BORCS7,
AHCY, QRFP, NTS, RXFP3, ALKBH8, FRMPD2, CCNJ, IFIT2, ITGAL, IFIT1B, RBBP6, PLSCR1, SGCG, ITIH1, POU2F2, TLX2, MANSC1, HNRNPD, ILF3, SERPINE1, LRRC40, PCDH8, SLC29A3, VAX1, SLC25A38,
SLC51A, CCDC39, TLR6, SFPQ, CNOT10, RNPC3, GPR17, AGPAT5, CASTOR1, ATP13A4, CCNB3, PUSL1, CD5, VCPKMT, DAXX, BRWD1, LPAR6, RABL3, COG2, HNF4A, MFAP2, SSH1, ZBTB5, CREB3L2, DNAH1,
TMEM101, SH3TC2, NTPCR, AP4M1, SLC22A12, SYT10, AFF4, ARHGAP36, ALPG, HEATR1, ATP6V1C1, GRAMD1A, CMTM7, GBP4, VGF, NAPRT, CYP4A22, MLANA, NEU3, CPSF7, ADAMTS18, SERPINA1, DNAJC11, NOG, LMO1,
HAP1, IGF2BP1, CD99L2, KPRP, TSPAN10, NCR1, RALB, MBL2, MIS12, CD320, TES, CAMSAP1, FXYD6, GPR50, TCEA2, APBA3, CPLANE1, RPN2, GOLGA5, CD38, REG1A, DEPP1, INSL5, MAGEL2, SYNGR2,
CDC14A, OR56A4, CLCA2, HOXA10, MKNK1, FKBP6, RNF40, SETD5, EXOSC7, CALCR, RIOK2, DAAM1, CYP26A1, BRD3, WDHD1, CHIA, TXNDC11, MTIF2, NIPAL4, MPG, METTL22, GABRQ, LMBR1, PPP1R14C, ISLR,
REG1B, C14orf119, RAB27B, SRSF2, TOX4, AKR1B10, MORN1, JMJD8, P3H3, IFI35, FCGR2A, THAP4, NPR2, PCDH18, IL17B, ARR3, RCAN1, THAP7, CDKN2C, MESD, NATD1, SLC4A1, SURF4, IL4, DDX39B,
RAB17, RHBDD2, CAV3, INTS9, SLC5A12, MEMO1, TEX28, USP11, GNMT, TTC24, EFNA2, PARP10, USB1, CXCL13, TRMT2A, MED7, MS4A5, HOOK3, ADAM30, FMO1, FBXO10, SOD3, BOLL, NIPSNAP3A, TUBG2,
COLEC11, DPPA4, UBE3A, PJA1, SPINT1, BUB3, CHORDC1, IFFO2, LRRC45, THBS2, SAMSN1, ABCB4, KIF2C, H2BC10, SLC25A32, ALDH1L2, NR1D1, RPS21, UBE2T, SIGIRR, FEZF1, FBXL4, EGFL7, PARP8, ITIH3,
PEG10, MGAT1, SVBP, OAZ1, PCDHB2, MRPL43, SMAD9, BSPRY, TCF3, CARF, GALNT1, N4BP2L2, BCL2L10, NR2C1, CCN4, MYL6B, SH3PXD2B, UHRF1, ATP8A1, NGB, TMIE, ESR1, CES3, GPR101, C17orf58,
DLK1, SSH3, NR5A1, UFSP1, VPS11, PCSK1N, CDX1, TMEM53, TEX22, TMEM217, PHF5A, BEX1, LYRM2, NXF1, SLC44A4, QPCT, GABRP, MUC13, SSBP4, DPH6, BHLHA15, ADAMTS1, ATG10, MTTP, ATOH1,
IL27RA, TNFRSF17, GARRE1, SLC5A11, GTF3C5, SLC1A4, ADAT1, STARD3NL, CYP1A1, HEMGN, KLF4, CIAO3, MACROD1, NKTR, CAAP1, NIPAL3, ARHGAP4, GLG1, DONSON, SULT1B1, RPL17, IAPP, GNAS, SELL, ZNF362,
CDK5RAP3, REV3L, GDF2, GPLD1, COL4A4, COQ8B, DEGS2, TRIM50, IKZF1, CEP63, TMPRSS6, RSPH3, PAFAH1B2, SLC5A2, GNB2, CPT1B, ARL6, FGFR3, DNASE2, RLBP1, SNRNP70, AADAC, RBBP8, KLHL15, MOGAT2,
SENP1, BLCAP, TMEM128, FAM20B, MAGOHB, ITGB7, NUP58, TMEM248

Low expression (600):
BNIP1, RPS6KA3, TG, ACP3, PABPC5, RAPGEF6, ZNF382, MAPK13, FUT2, PPP3CC, FXYD3, MTHFD2L, MED24, RIMS4, MEX3C, CHST14, CXCR5, NDC80, LRRC52, OTOP2, PEX11G, NPAS3, TRAK1, LAMA3, TMEM232,
BTBD8, SCUBE1, KHDC4, VAX2, ZNF212, KANSL1L, AKR1C3, ABO, CRTAM, TENT4B, HDAC9, ZFP62, MARK1, CEP43, IPO11, CLEC4D, ZC3H7B, OR8D4, RAB3IP, HPGD, ZNHIT2, NOTCH1, OGDHL, UEVLD, GTPBP1,
LSM14B, SLC12A4, MYBPHL, PLS1, TAF1B, SPATC1L, GLT8D2, CFL1, WDR17, TBX20, PIH1D1, ASAH2, SLC34A3, RIPOR3, GNAL, GRAMD1B, ST6GALNAC2, PTPN7, PGS1, BLM, NPAT, SLC6A14, COG6, INHBB, TMEM216,
ENY2, IQCK, ACOT1, PTPRC, MKKS, PTK7, CCDC66, SELENOI, PLGRKT, LGR4, LARP4, ARHGEF37, XPO4, CASP14, CEP72, ACOT4, PPP1R3D, TMBIM4, RALGAPA2, RWDD1, KPNA2, GRIK4, PYGO2, GALNT9, NYAP2,
HACD4, C4orf17, PATJ, GRB14, SUN3, MYRFL, NPHP4, LBR, C6orf47, TIPRL, WASF3, PLCXD3, TOMM22, SLC37A2, NAALADL2, NRCAM, JHY, PFN1, ZMAT3, RAB11FIP5, SERF2, MNAT1, GPR39, TSPYL5, ADRA2C,
KRT16, SPRED2, HILPDA, PDGFB, GRIN2A, IRAK4, CASP16P, FIBCD1, SLC25A40, RAD52, SMC2, RAB34, JRKL, EIF3J, BUD13, PRORP, C11orf87, NAPG, RNF166, EBAG9, EFR3A, ATP6V1G1, KSR1, BRD9, EEF1AKMT1,
ACADM, LRP4, SMC1A, ZCWPW1, IGFN1, COMMD9, RNF216, NTNG2, CASP8AP2, ATG12, ZNF296, FOXK2, GZMK, KRT73, HOXC4, SIAH2, INPP4A, PABPC1, SOCS2, ARHGEF19, ENO1, PTCHD4, MIPOL1, UGT1A6, RUVBL1,
ZNF180, MCM2, TRIM23, ZBTB35, FBXO42, AOPEP, MIEF1, PLAA, RABEP1, ADCY1, ATP13A3, ACAD11, IFNGR2, ZDHHC14, SMAD1, SKP2, IRAG2, SMG8, CRY1, PCDHB8, LATS2, RALGPS1, CACNB4, NIT1, SLC25A37,
CAPN1, GTPBP2, PEDS1, MTHFD1, EPG5, SLCO5A1, YTHDF1, RHOH, LRIG2, SMG6, ACVR1, QPRT, ING3, RASL10A, DENND4C, DNAI2, RTF2, YPEL4, POLG, ZNF317, KIF21B, EMC7, SGPL1, FRRS1L, LRRTM3,
DHRS4, ADAMTS17, ORAI2, ZFP2, KRT36, NAF1, INSC, NCCRP1, TRAPPC11, SEPTIN5, FREM2, GABRD, NKIRAS1, UBXN1, PPM1B, IL12A, FMO3, EHD3, PRPF39, SEC23A, EXPH5, KLHDC7A, MAGEB18, NCBP1, MGAT3,
BIN3, KLHL38, SYT7, NLN, SLC22A16, KYAT3, BRI3, P2RX4, FYTTD1, BAG5, FBXO34, CLDN14, MLLT6, SKIC8, LIMS1, DNAH11, ATG16L1, MFAP3L, COQ8A, ELP4, C12orf71, NLRP2, CDC42BPB, PRRT3, CLEC16A,
NMRK2, SCYL2, ABT1, NSMCE4A, OGFRL1, ABCG8, SH2D4A, JAK1, TMEM165, SLC7A8, PAXBP1, GPR158, ZBBX, ASAP1, ARL14EP, KDM7A, NCAPD3, NLRP4, KIAA1217, CACNA2D4, FIZ1, PTPRE, CCDC154, KAZALD1, CCSER2,
CCDC169-SOHLH2, MAN2A1, DESI2, VCPIP1, KCNMA1, PALM2AKAP2, KRT35, TRIM37, GRAMD2A, AP1G2, C11orf97, HHATL, ARL8B, ERICH3, HEXA, ATP6AP2, IKBKG, TMOD4, USP35, CEP128, TP53INP2, FMO4, CSNK1G3, WFDC8, GSG1L,
SUDS3, MAPK8, PRRG1, TATDN3, GPR155, UBXN11, ZBTB10, ADAMTS3, CEP57, PRSS36, NUAK2, MRPL49, GPR12, HNRNPUL2, ADGRG4, SV2B, PRPF40B, SAE1, GSPT1, MRTFA, ISCA2, WDTC1, POU3F4, TNMD, TDRD5,
MMP10, BAP1, TFEC, EIF2S3, CLTC, TRIM33, PLEKHD1, PLPP6, MOB1B, RAPGEF2, LAMTOR3, BBOF1, CERK, INTS15, TLE2, OSGEPL1, KIF1C, VPS13A, GM2A, STRBP, RGS7BP, CCDC85B, RARB, PEBP1, SIN3A,
WDR70, DDX49, ADGRL1, CBX6, RAB23, SRSF11, DUOX1, SCN8A, PRR9, MGAT5, EXOC6B, FAM8A1, MIER1, SYNDIG1L, POLR2J, RCOR1, PTCD3, INCENP, DDX19A, CPEB1, CCDC174, CIBAR1, ADRA1D, ITGA7, SALL4,
CCDC38, USP51, OTUD4, NPLOC4, PRCP, MRPS25, ABCG1, NEK1, PAQR9, STEEP1, IMPA1, BTBD1, ZC3H4, TMEM267, CALN1, NABP1, PLEKHH2, HSD17B1, CLTB, LPCAT4, STRA6, ZNF326, SOAT1, PDS5A, PORCN,
RNF217, DLG3, PPP2R2A, ACAA2, GPKOW, RIMS1, EXOC4, NUP54, NCKAP1, SNF8, NECTIN4, NUDT19, GLT1D1, NFIC, TLK1, PDCL, CCDC177, ACKR5, PGCKA1, SERPINA9, TSPAN12, TWIST1, CCL3L3, CORO2B, GGA3,
CDC37, ATXN7L3, MRS2, TMEM170A, GNG12, BMS1, UBE2D1, EIF4E2, DIS3L, WARS1, HECTD1, ZNF608, LRP12, L3MBTL4, CDON, CYP2C9, DAPK3, ZNF175, TBX4, RO60, RIGI, PTHLH, C16orf78, MLXIP, GOLPH3,
SEC14L1, HOXD1, IFFO1, MYLK3, MIX23, UBE2Q1, TFIP11, ZNF292, FAM185A, RRAS2, PAK5, FOXI1, KIF27, RASA2, ATP5MG, KCNH7, ARHGAP10, WWP1, PRKAG3, ZDHHC16, CELSR1, RTEL1, INSYN1, ZNF266, OR2V2,
UBE2E1, PDHX, SORT1, NPEPL1, ATP23, TBC1D9, RFC2, DDX4, CBX8, EIF2B3, BMP1, CPEB3, CDK16, DDX1, PPARGC1B, SYNRG, MSL2, MS4A2, FAM131B, RAPGEF5, SNX5, TTBK2, ILRUN, NCBP2, ORC2,
SLC9D1, TIRAP, USP5, QRICH2, CCNYL1, ARPP19, PRDM5, MITF, ZNF274, KCNJ3, PIGO, KMT5A, STAG1, DTWD1, CASC3, ZSWIM7, PPP4R2, RBM26, CCNG2, FAM151B, FUT9, CD164L2, WNT10B, EAF1, AGTPBP1,
OR7A17, KRT222, SPEG, INTU, SLC10A3, TMEM44, ZZZ3, CCDC186, MTRF1L, RANBP6, RTP2, C4orf50, AARD, MAPK10, HCFC1R1, OLA1, SCRT1, RBM44, RLF, FARSA, MSRB3, DSTYK, COQ3, NEUROD6, FAM170A,
SIAE, SCRN3, OR2B11, FGF21, DSTN, MYO1E, DNAAF2, ECHDC2, CNEP1R1, SMOC2, COX11, ZNF780B, ABCC8, COIL, ELAC2, DNAJB14, KRT77, MOB4, LMAN2, CHMP2B, GOPC, LOC102723899, DDA1, HECW2, STX8
